# necroptotic process

Organism: Homo sapiens
Source: Harmonizome dataset GO Biological Process Annotations 2025
Set type: biological process
Association: gene-biological process associations from curated gene annotations
Measurement: association by literature curation

A programmed necrotic cell death process which begins when a cell receives a signal (e.g. a ligand binding to a death receptor or to a Toll-like receptor), and proceeds through a series of biochemical events (signaling pathways), characterized by activation of receptor-interacting serine/threonine-protein kinase 1 and/or 3 (RIPK1/3, also called RIP1/3), and which typically lead to common morphological features of necrotic cell death. The process ends when the cell has died. The process is divided into a signaling phase, and an execution phase, which is triggered by the former. (Gene Ontology, GO_0070266)

Genes (9):
- ITPK1 (inositol-tetrakisphosphate 1-kinase)
- RIPK1 (receptor interacting serine/threonine kinase 1)
- PGAM5 (PGAM family member 5, mitochondrial serine/threonine protein phosphatase)
- FASLG (Fas ligand)
- MLKL (mixed lineage kinase domain like pseudokinase)
- CYLD (CYLD lysine 63 deubiquitinase)
- TRPM7 (transient receptor potential cation channel subfamily M member 7)
- RIPK3 (receptor interacting serine/threonine kinase 3)
- IPMK (inositol polyphosphate multikinase)

Link: http://amigo.geneontology.org/amigo/term/GO:0070266
